Gene list: EUPAFOLIN
Species: Homo sapiens
Database: Harmonizome dataset DGIdb Drug Targets 2026
Link: https://dgidb.org/results?searchType=drug&searchTerms=EUPAFOLIN
Set type: drug
Association: protein-drug associations by data aggregation and curation
Measurement: association by data aggregation

Genes (16):
HSPA5 CASP6 GFER GAA WRN POLH RECQL APEX1 POLB FEN1 POLI POLK KDM4E ATAD5 BAZ2B KDM4A
